Organism: Homo sapiens
Source: Comparative Toxicogenomics Database

Marker or mechanism genes (35):
- ABCB1 (ATP binding cassette subfamily B member 1): PMID 22311042
- ASMTL-AS1 (ASMTL antisense RNA 1): PMID 37300450
- ATP7B (ATPase copper transporting beta): PMID 11509115
- AURKA (aurora kinase A): PMID 18497064
- AXL (AXL receptor tyrosine kinase): PMID 25551830
- BAP1 (BRCA1 associated deubiquitinase 1): PMID 26719535
- BCOR (BCL6 corepressor): PMID 26098867
- BRAF (B-Raf proto-oncogene, serine/threonine kinase): PMID 21813464
- CCND1 (cyclin D1): PMID 21693435
- CDKN1B (cyclin dependent kinase inhibitor 1B): PMID 21693435
- CYP1A1 (cytochrome P450 family 1 subfamily A member 1): PMID 15003126
- DNM3 (dynamin 3): PMID 28321044
- EIF4EBP1 (eukaryotic translation initiation factor 4E binding protein 1): PMID 21813464
- ESCO2 (establishment of sister chromatid cohesion N-acetyltransferase 2): PMID 28321044
- FIGNL1 (fidgetin like 1): PMID 28321044
- GSTT1 (glutathione S-transferase theta 1): PMID 20663906
- HAMP (hepcidin antimicrobial peptide): PMID 28321044
- HLTF (helicase like transcription factor): PMID 16762066
- HPGDS (hematopoietic prostaglandin D synthase): PMID 28321044
- IL32 (interleukin 32): PMID 25279216
- KYAT1 (kynurenine aminotransferase 1): PMID 20663906
- MAPK1 (mitogen-activated protein kinase 1): PMID 21813464
- MAPK3 (mitogen-activated protein kinase 3): PMID 21813464
- NDRG1 (N-myc downstream regulated 1): PMID 15341671
- PTGS2 (prostaglandin-endoperoxide synthase 2): PMID 12664575
- RAF1 (Raf-1 proto-oncogene, serine/threonine kinase): PMID 21813464
- RANBP1 (RAN binding protein 1): PMID 28321044
- RASSF5 (Ras association domain family member 5): PMID 25217643
- SOD2 (superoxide dismutase 2): PMID 25279216
- TNFRSF9 (TNF receptor superfamily member 9): PMID 25279216
- TPH1 (tryptophan hydroxylase 1): PMID 28321044
- TPT1 (tumor protein, translationally-controlled 1): PMID 28321044
- TSC2 (TSC complex subunit 2): PMID 11170505, 12110509, 21693435
- UBE2T (ubiquitin conjugating enzyme E2 T): PMID 28321044
- VHL (von Hippel-Lindau tumor suppressor): PMID 11880179

Therapeutic target genes (3):
- IL2 (interleukin 2): PMID 17105418, 18298334, 18625569, 19409039
- SLC5A5 (solute carrier family 5 member 5): PMID 12489024
- TNFSF10 (TNF superfamily member 10): PMID 16985049

Disease: Kidney Neoplasms
Identifier: MESH:D007680
